Gene list: GOMF_17_BETA_HYDROXYSTEROID_DEHYDROGENASE_NADPLUS_ACTIVITY
Species: Mus musculus
Database: MSigDB 2026.2.Mm, GO molecular function
Description: 17-beta-hydroxysteroid dehydrogenase (NAD+) activity
Exact source: GO:0044594

Members (17):
Akr1c18, Akr1c6, Akr1c19, Hsd17b8, Akr1c20, Akr1cl, Akr1c13, Hsd17b10, Hsd17b2, Akr1c14, Hsd17b1, Akr1c12, Dhrs9, Akr1c21, Hsd17b6, Hsd17b4, Hsd17b3
